monoamine transmembrane transporter activity
Homo sapiens, Harmonizome dataset GO Molecular Function Annotations 2025

Catalysis of the transfer of monoamines, organic compounds that contain one amino group that is connected to an aromatic ring by an ethylene group (-CH2-CH2-), from one side of the membrane to the other. (Gene Ontology, GO_0008504)

Link: http://amigo.geneontology.org/amigo/term/GO:0008504
Set type: molecular function
Association: gene-molecular function associations from curated gene annotations
Measurement: association by literature curation

Genes (12):
SLC6A2, SLC18B1, SLC29A4, SLC22A1, SLC18A2, SLC18A1, SLC6A4, SLC18A3, SLC22A3, SLC22A2, SLC29A3, SLC6A3
